Gene list: Adenyl Ribonucleotide Binding (GO:0032559)
Species: Homo sapiens
Database: Enrichr library GO Molecular Function 2026
Set type: genes annotated to a Gene Ontology molecular function
Resource: http://www.geneontology.org/

Genes (339):
ENPP1, GUK1, ABCG1, PRAG1, DMPK, STK36, SNRK, PDK3, CLPX, RAPGEF3, ILK, WNK1, TSSK3, PLK1, RFC1, PFKL, CDC42BPB, VPS4A, STK11, PTK7, PDE4A, ABCF1, MARK4, ABCC6, SMC4,
GCK, PXK, ABCC5, ATP7B, ATP2B2, ATP5F1A, AKT3, PRKAR1A, P2RX4, NAIP, RFC2, TARS1, NME3, STK38, BRSK1, PAPOLA, ATP1A3, HSPA1B, DARS2, CNBD2, PTPA, MARK1, MAP4K1, STING1, OLA1,
TSSK4, RUNX3, PPP5C, PRKAR2A, ABCB7, ABCB1, CLP1, IDE, PINK1, TNK1, RRM1, BLM, MAST1, TAP2, TWF2, P2RX6, DAPK3, MKNK2, CDK11A, MTHFS, LIG4, BRSK2, MYH9, RHOBTB3, MTHFD1L,
RYR1, GLUD2, NOL9, HSP90AA1, COQ8A, PANK3, MYO9B, CFTR, TLK2, PNPLA8, ABCD4, RAPGEF4, STK26, SPHK1, NLK, TWF1, ABCD3, MOV10L1, SLC12A4, MLKL, OAS1, ABCE1, EPB42, ABCA12, WNK3,
NT5C2, ACVRL1, NVL, TSSK2, WNK4, PDK4, PRKAR2B, EIF4G1, MYH10, GSS, TRAP1, PC, MYO6, TRIB1, RAD51, SMARCA5, ABCG5, ATAD3A, IRAK3, ATP2C1, RPS6KA5, NME1, PRKAR1B, KCNJ8, ERN1,
NIM1K, HSPA4L, ACVR1B, SARS2, MTPAP, ULK4, STK3, ABCD2, DTYMK, CDC42BPG, MAP3K5, KCNJ1, AK8, ABCB6, STK17B, P2RX2, PGK1, MINK1, GCLC, CAPRIN1, PRKAG2, PIP4K2B, SYN3, P2RX5, KIF14,
CHD8, PDK2, MSH6, ME1, PEAK1, TAP1, HSPA5, ABCA2, DHX9, AK6, ACTC1, ABCF3, HSP90AB1, MVK, BMPR1A, RICTOR, EIF4A3, CFAP45, CNGA1, TRNT1, MIEF1, PIM1, HARS1, LATS2, PGK2,
ABCB9, NOD2, PIF1, PEX6, IGHMBP2, TAOK1, HNRNPU, MAP3K20, POPDC3, PMVK, NLRC4, MYH8, LANCL2, ITPR3, YARS2, CDK11B, PDE4D, ATP7A, N4BP2, CILK1, MAP4K5, PEX1, KHK, SLC19A1, SRR,
BTK, TSSK1B, ACTA1, ATP1A2, SRPK1, DAPK2, EIF2B2, TOP1, ABCD1, APRT, LONP1, LMTK2, PNKP, TRIP13, BMPR1B, MAP4K4, ZAP70, SIK2, INSR, RPS6KA4, DGKZ, MCM6, ABCG8, SEPHS1, HSP90B1,
NUAK2, ATP10D, MKNK1, CDC42BPA, TDG, HSPA4, NLRP3, ABCC8, AGAP2, CDK6, STK4, MAP4K3, ABCB8, MORC2, TRPV1, PDXK, TSSK6, CDKL5, TGFBR1, GALK1, PDE2A, CDC123, HSPA1A, PPIP5K1, P2RX3,
FBP1, OAS2, AKT1, CNGB1, POPDC2, CARS1, EPHA10, NEK11, PRKCI, FICD, PRPS1L1, DYRK3, PRPS1, MYO18A, DYRK2, EPHB6, PDE10A, BCKDK, P2RY1, ATP1A1, TBCK, AKT2, PRKACB, ACSS2, ACVR1,
WNK2, UBA2, DHX36, NEK6, STK17A, HASPIN, ATP2A1, MARK2, SRPK2, PYGL, KSR1, MTREX, LATS1, SIK3, THG1L, ROR1, TLK1, ACLY, DDX25, PRPS2, ATP5F1D, OXSR1, UHMK1, ABCA1, OAS3,
SIK1, MAST2, MYO1F, MYO1B, ERN2, KIFC1, KCNJ11, ERCC6, RYK, SYN2, PPIP5K2, MPPED2, RTEL1, ABL1, ABCF2, DAPK1, RAPGEF2, DMC1, P2RX7, PDE4B, PFKM, MAP4K2, NLRP1, ABCA4, PRKAG1,
NDUFA13, POPDC1, HSPA8, MSH2, STK38L, MYO3A, MAP3K6, PI4K2A, SYN1, GLUD1, CAD, HACL1, PRKAG3, HCN1
